# ZBTB8A (zinc finger and BTB domain containing 8A)

Organism: Homo sapiens
Source: ChEA3 tissue library, innate immunity
Content: genes co-expressed with the factor in samples of this tissue

Co-expressed genes (300):
ZBTB8B SPIRE2 MCF2L2 RNFT2 KCNJ6 RIMS2 CHST6 SPINK9 PGM5P2 DNAL1 TRMT9B RPS6KA5 SYT14 CACNA1A ZNF793 ZNF829 ZNF397 ZC3H8 ASB3 ZNF891 SAG INPP5F GCNT3 CA5A RP11-111M22.2
RP5-994D16.11 GABBR2 PLA2R1 PCDHB1 FAM227A WDR31 GPLD1 RIC8B ZNF70 ATP10B ZNF280B RILPL1 NEK5 ZNF462 SLC35A3 FAM221A ZNF527 SCRG1 TBC1D8B CYP3A5 ZBTB25 ZNF26 MAB21L3 DNASE1 RBM22P2
CHST12 CNKSR3 GSDMB CRPPA SPP2 PTPN14 TMTC3 SRGAP1 TLCD2 CFAP54 YIPF4 FAM107A PLPP2 MANSC1 NPFFR1 RUFY2 AC073065.3 HNRNPA1P54 PLEKHH2 ZNF835 ZDHHC15 TTC19 BMPR1B GTF2IRD2 GEMIN6
FBXL18 RASEF ADAMTSL3 RNF152 TTLL5 ZNF426 OSBPL6 LIPH CEP41 TRIM73 PKD1L2 EXPH5 EFNA5 AARD DPP6 RP11-229P13.2 RP11-307A17.2 ZNF546 CIBAR1P2 ZNF667 DCD TTPAL CPEB1 GDPGP1 NMD3
TYRO3 ANKS1B GSTO2 PLAG1 RNF215 SLC24A2 ETFBKMT SHROOM4 FBXL17 TCF23 PGBD4 NAALADL2 NEUROD1 TRIM72 FGF13 GJD2 MGAT4C SIX3 SPATA17 SLC3A1 PRRT2 DEPDC4 FAM228B ZNF665 EML6
ZNF347 SLC13A5 EFHC1 RP11-93O17.2 RIC3 MS4A2 AFG2A BTBD9 MYLK3 ERBB3 RHD CMB9-22P13.1 SLC35E3 RP11-38O23.4 KPNA5 COL8A1 SRRM4 Z97634.3 ARID5B CDKL5 AC006509.7 LLNLF-187D8.1 NOS1 MYO15A PRKAR2A
PPIAL4G FGF12 SCYL3 OR9Q1 SMAD2 REXO1L1P RAD54L2 TOGARAM2 SULT1B1 CYP4F8 ARHGEF26 ZNF442 AC008914.1 METTL21A EFCAB11 FRK KCNH5 ZNF268 TFAP4 PRSS27 TMEM45A PDE10A NHSL1 EYA1 FSIP2
ACVR2B CATSPERG ATAD3C CTD-2521M24.4 GPALPP1 HLA-V MORN3 CPT1C MGA NAV3 PLD5 SHOX SLC9A4 RP11-324H7.1 NANOG CFAP74 CTD-2062F14.2 TRIML2 ZSCAN30 CDH19 HEPACAM RP11-628J14.1 CLDN4 PDE4C AC004386.4
SHISA2 CLDN11 PCDHA5 SKINT1L AC008565.1 HERC4 ODF2L CRX NOPCHAP1 CNOT7 AC156455.2 RP11-484L7.1 PDZD8 RP11-578F21.4 WDR43 GOLGA6L2 LRRC74BNL GUSBP3 KLRD1 CNDP1 ALG14 C2orf81 ZNF383 TMEM212 MARVELD2
SLC25A16 ANK3 POTEC RAD52 MARVELD3 PDZD7 LIX1 OPRD1 RP11-24B13.2 ORC4 METTL2A RP5-928E24.4 HERC2P8 RP11-350O14.18 CFAP92 TSPAN10 EEF1A1P31 SLC35G5 NRN1 MIPOL1 IGSF9 C2CD3 ZNF8 LETM1 CCDC122
AC008132.13 INTU KIR3DX1 C15orf40 CYB5R5 ELAPOR1 MINAR2 GYG2P1 ZNF568 HERC2P5 CYP46A1 MMS22L LCLAT1 H2BC26 FANCD2 HOXB13 TFDP2 TMPRSS4 SVOP METTL8 ZNF471 CCDC180 IRAK1BP1 ADAM32 SACK1F
CFAP221 TSLIG3C GABPB2 GNAI3 FGF8 GRAMD4P3 MECOM RAPGEF4 CCNB3P1 ZNF37BP ZNF431 NAP1L6P MARCKSL1P2 AC009060.1 RPGRIP1L CTRC KSR2 CCBE1 RP11-451G4.2 TACC2 GOLGA6L22 MOGAT3 WFDC1 AL023875.1 FLRT2
